# Pou4f2 (POU domain, class 4, transcription factor 2)

Organism: Mus musculus
Source: TFLink, small- and large-scale evidence

Targets (1):
Eomes
